Relations of Homo sapiens MRGPRX2 in MSigDB transcription factor motif sets, through Pathway Commons

MRGPRX2 has its expression controlled by STAT4.